Organism: Mus musculus
Source: miEAA, miRBase Seed family mature

microRNAs (1):
mmu-miR-3081-3p

microRNA set: UGCGCUC
